Phenotype: rhombomere 6 development
Species: Danio rerio
Database: ZFIN single-gene phenotypes, by affected structure or process
Description: The process whose specific outcome is the progression of rhombomere 6 over time, from its formation to the mature structure. Rhombomeres are transverse segments of the developing rhombencephalon. Rhombomeres are lineage restricted, express different genes from one another, and adopt different developmental fates. Rhombomeres are numbered in anterior to posterior order.
Identifier: GO:0021572
Parent terms: is a rhombomere development
Aspect: biological process

Genes whose perturbation gives this phenotype (1):
- mafba (MAF bZIP transcription factor Ba): (disrupted) mafba<b337/b337> ZDB-PUB-120127-4
